Organism: Homo sapiens
Source: Enrichr library Rare Diseases AutoRIF ARCHS4 Predictions
Set type: genes associated with a disease
Resource: https://amp.pharm.mssm.edu/geneshot/

Genes (200):
CSF1R, C1QA, TRIM25, TYMP, IFI35, ARHGEF2, C1QC, CCR1, ELL, CYTH4, CREG1, NUCB1, CTSH, IRF7, HCLS1, RPS6KA1, LAMP1, ANXA11, TNIP1, CCRL2, RAPGEF1, LAPTM5, STK40, IRAK2, ARAP1,
PFKFB3, NOD2, HLA-A, SLAMF1, CD68, GPR84, ZNFX1, PRKCD, FTL, TMEM127, SH3BP1, PLEKHM2, OSCAR, DHX58, GRINA, SOCS3, HLA-E, CXCL16, MSC, OGFR, SIGLEC1, IFNGR2, STXBP2, LYN, NPL,
PIK3AP1, PILRA, CAPZB, FLVCR2, LILRB2, ITGAX, IFIH1, KCNQ1, ACSL1, LITAF, BCL3, METRNL, MMP19, MVP, IL4R, TNFRSF14, SPI1, IL10RA, MAN2B1, LILRB4, TYROBP, IER3, TAP1, CTSD, GNAI2,
FCGRT, CAPG, TLR2, GBP1, LGALS9, MGAT1, SPHK1, RAB7B, MAPKAPK2, TNFAIP8, SLC2A6, STAT6, SPSB1, AMPD3, PLEKHO2, CTSS, GAK, SIGLEC9, SOCS1, AP5B1, TNFAIP2, MOB3C, OAS2, IRF1, LRP10,
TOM1, TICAM1, FURIN, MX2, PPP1R18, IRF5, CD40, CTSZ, VASP, FOSL2, SECTM1, NFKB1, DRAM1, ADA2, RHOG, FMNL1, CD4, PML, ZC3H12A, EMILIN2, GPR132, HLA-DRB1, STX11, FERMT3, SRC,
ADPRH, PSAP, PIM3, CMPK2, C3AR1, THEMIS2, IL1RN, IRF9, TRAF1, APOL3, SLAMF7, STAB1, GMIP, CHMP4B, HELZ2, CYBA, TNF, MYO9B, TNFRSF1B, SOD2, RIPK1, SLC15A3, STAT5A, ISY1-RAB43, GRAMD1A,
PIK3R5, RELB, NCF2, NFKB2, RNF19B, CD53, LILRB3, EHD1, PARP10, ADORA2A, MAP2K3, LCP2, TMBIM1, CD163, HCK, NINJ1, LACTB, GBP2, CEBPB, SLC43A2, PLAUR, MYO1G, NFKBIE, RASSF5, PLEKHO1,
PPM1M, UNC93B1, SBNO2, IFI30, EHBP1L1, SIRPA, PARP12, OASL, EFHD2, RAB35, FCER1G, ICAM1, LILRB1, TCIRG1, SQOR, PTPN1, CTSB, CYTH1, LAP3, ELF4, CD274, IL27, GRN, CCR5, IL15RA

Gene list: Bronchiolitis obliterans
